Compound: PD085844
Species: Homo sapiens
Database: Probes & Drugs

Targets (26):
- DRD2 (dopamine receptor D2): biochemical pActivity 6.08
- HTR1E (5-hydroxytryptamine receptor 1E): biochemical pActivity 5.39
- ADRA2C (adrenoceptor alpha 2C): biochemical pActivity 6.76
- CHRM3 (cholinergic receptor muscarinic 3): biochemical pActivity 5.42
- HTR7 (5-hydroxytryptamine receptor 7): biochemical pActivity 7.0
- ADRA2A (adrenoceptor alpha 2A): biochemical pActivity 6.64
- SIGMAR1 (sigma receptor chaperone 1): biochemical pActivity 5.2
- HTR2A (5-hydroxytryptamine receptor 2A): biochemical pActivity 7.62
- ADRA1B (adrenoceptor alpha 1B): biochemical pActivity 5.49
- CHRM5 (cholinergic receptor muscarinic 5): biochemical pActivity 5.29
- ADRA1D (adrenoceptor alpha 1D): biochemical pActivity 6.22
- OPRK1 (opioid receptor kappa 1): biochemical pActivity 5.68
- ADRA2B (adrenoceptor alpha 2B): biochemical pActivity 6.38
- HTR2C (5-hydroxytryptamine receptor 2C): biochemical pActivity 7.99
- HRH2 (histamine receptor H2): biochemical pActivity 7.09
- DRD5 (dopamine receptor D5): biochemical pActivity 6.24
- CHRM1 (cholinergic receptor muscarinic 1): biochemical pActivity 5.38
- HTR1A (5-hydroxytryptamine receptor 1A): biochemical pActivity 6.21
- HTR2B (5-hydroxytryptamine receptor 2B): biochemical pActivity 7.06
- ADRA1A (adrenoceptor alpha 1A): biochemical pActivity 5.62
- HTR1D (5-hydroxytryptamine receptor 1D): biochemical pActivity 7.07
- HTR6 (5-hydroxytryptamine receptor 6): biochemical pActivity 6.81
- SLC6A4 (solute carrier family 6 member 4): biochemical pActivity 5.66
- HTR5A (5-hydroxytryptamine receptor 5A): biochemical pActivity 6.12
- HRH1 (histamine receptor H1): biochemical pActivity 7.3
- HTR1B (5-hydroxytryptamine receptor 1B): biochemical pActivity 5.87
